Organism: Homo sapiens
Source: Orphanet rare diseases and associated genes

Associated genes (1):
- HFE (homeostatic iron regulator): major susceptibility factor, PMID:23741761

Disease: Sporadic porphyria cutanea tarda
Identifier: ORPHA:443057
Parent terms: is a Porphyria cutanea tarda
